Peptidyl-prolyl cis-trans isomerase, FKBP-type
Homo sapiens, Harmonizome dataset InterPro Predicted Protein Domain Annotations

Link: https://www.ebi.ac.uk/interpro/entry/IPR023566
Set type: protein domain
Association: protein-protein domain associations by sequence similarity to domain signatures
Measurement: association by computational motif search

Genes (17):
FKBP10, FKBP11, FKBP14, FKBP1A, FKBP1B, FKBP2, FKBP3, FKBP4, FKBP5, FKBP6, FKBP7, FKBP8, FKBP9, FKBPL, TTC9, TTC9B, TTC9C
